Organism: Homo sapiens
Source: KEA3, The Kinase Library library
Content: substrates predicted from peptide-array kinase motifs

Predicted substrates (72):
KIT RET PPP2CA PATJ PIEZO1 N4BP3 ARHGAP35 VSTM4 ACLY SYNCRIP GAPDH MRPS27 EPHA7 TRIOBP HDAC3 BAIAP2 PJA2 PSMB4 LRBA ERBB3 LSM14B RCN2 CD28 GCSAM PTTG1IP
FLT3 ABCC2 GPATCH11 DDX41 SRC IRS2 RIPK1 PDCD1 GTF2I TIMM44 SEC14L2 THEMIS2 PTK2 PDCD5 GCSAML TJP1 TRIP13 VAV1 IRS1 HNRNPR IRS4 NAALADL2 ALOX5 CD22 SLC12A5
EMD SLC12A4 SEC14L3 KCNN1 PLEKHA6 ERBB4 ARHGAP30 AP2B1 HCN4 SNCB UBAP2L TMC5 F5 TRPC6 GBE1 LYN PARD3 TLR3 CDC37 LPP SIGLEC10 YES1

Kinase: IGF1R (insulin like growth factor 1 receptor)
